Relations of Homo sapiens GKN1 in curated interaction databases, through Pathway Commons

GKN1 interacts with AMY1A (IntAct/BioGRID) [PMID 28514442, 33961781]; AMY1B (IntAct/BioGRID) [PMID 28514442, 33961781]; AMY1C (IntAct/BioGRID) [PMID 28514442, 33961781]; AQP6 (IntAct/BioGRID) [PMID 32296183]; C6orf58 (IntAct/BioGRID) [PMID 28514442, 33961781]; CDC27 (BioGRID) [PMID 21988832]; CLTCL1 (BioGRID) [PMID 33961781]; CST1 (IntAct/BioGRID) [PMID 28514442, 33961781]; CST4 (IntAct/BioGRID) [PMID 28514442, 33961781]; FAM209A (IntAct/BioGRID) [PMID 32296183]; GLE1 (IntAct) [PMID 32814053]; GULP1 (BioGRID) [PMID 33961781]; IGHA1 (IntAct) [PMID 28514442]; JMY (BioGRID) [PMID 33961781]; KLF11 (IntAct) [PMID 32814053]; KLHL22 (BioGRID) [PMID 33961781]; LYZL1 (IntAct/BioGRID) [PMID 28514442, 33961781]; MFF (IntAct/BioGRID) [PMID 32296183]; MUC7 (IntAct/BioGRID) [PMID 28514442, 33961781]; NUP58 (IntAct) [PMID 32814053]; PDF (BioGRID) [PMID 33961781]; PIGR (IntAct/BioGRID) [PMID 28514442]; PLPP6 (IntAct/BioGRID) [PMID 32296183]; PPIA (BioGRID) [PMID 28514442]; SERP1 (IntAct/BioGRID) [PMID 32296183].
GKN1 interacts with SERP2 (IntAct/BioGRID) [PMID 32296183]; SMCO4 (IntAct/BioGRID) [PMID 32296183]; SPRED1 (IntAct) [PMID 32814053]; TMEM179B (IntAct/BioGRID) [PMID 32296183]; TMOD1 (BioGRID) [PMID 33961781]; TREX1 (IntAct/BioGRID) [PMID 32296183]; UBE2J1 (IntAct/BioGRID) [PMID 32296183]; UBR5 (BioGRID) [PMID 27590582]; VAPA (IntAct/BioGRID) [PMID 32296183]; ZG16B (IntAct/BioGRID) [PMID 28514442, 33961781].